Gene list: Anovulation
Species: Homo sapiens
Database: Harmonizome dataset DISEASES Text-mining Gene-Disease Association Evidence Scores 2025
Set type: disease
Association: gene-disease associations from automated text-mining of biomedical literature
Measurement: association by text-mining

Genes (313):
AMH, SHBG, GNRH1, INS, PRL, CYP19A1, KISS1, LHCGR, FSHR, CYP17A1, GDF9, CYP11A1, DENND1A, BMP15, LEP, IGF1, INSR, ESR1, STAR, FSHB, AMHR2, ADIPOQ, POMC, TAC3, HSD3B1,
ESR2, AR, IGFBP1, HSD3B2, PGR, GNRHR, SLC2A4, FBN3, KISS1R, IRS1, AOPEP, IL6, RAB5B, HSD17B1, THADA, PDYN, DHRS11, FST, FOXL2, CYP21A2, TNF, CRP, GHRL, AKT1, PPARG,
TACR3, CAPN10, RETN, HOXA10, RHCG, AKR1C3, NR5A1, PAPSS2, RETNLB, PIK3CA, PIK3CG, PIK3CD, PIK3CB, TRH, NOBOX, INSL3, ALB, IL1B, NPY, TOX3, TGFB1, PAEP, FOXO3, NAMPT, GAPDH,
CRH, OXT, MTOR, GCG, ZP3, ADAMTS1, FOXO1, NPVF, NPR2, SERPINE1, IRS2, SULT2A1, FIGLA, ACTB, PIK3C3, FNDC5, HSD17B6, GJA4, IL18, PTEN, RARRES2, SLCO2A1, PRLR, GPER1, LEPR,
SRD5A1, IGF2, IL1A, NPPC, PTGS2, NGF, PXDN, PXDNL, ZP1, AGRP, BMPR1B, IGF1R, MAPK3, GLP1R, ZP4, INHBB, HSD11B2, CASP3, GPX3, HSD17B2, MC4R, PRKACG, HSD17B3, KRR1, SIRT1,
MTNR1A, EGF, BCL2, KITLG, FOS, PPARGC1A, NR5A2, PRKACB, PRKACA, CCL2, WNT4, REN, SRD5A2, PYY, PGRMC1, GPX7, HMGA2, BAX, GPT, GPX8, GPX6, TP53, GPX5, TNFAIP6, LIF,
EREG, CYP11B1, GPX2, PLG, AREG, FTO, APOB, CMKLR1, SUOX, YAP1, TPO, STRA8, CXCL8, LBR, CYB5A, HAS2, MTHFR, PCNA, SOHLH2, ADIPOR1, TG, SREBF1, GJA1, MTNR1B, LHB,
INHBA, IGFBP3, ADIPOR2, BMP6, ITLN1, CREB1, AGT, DAZL, CCND2, ZNF217, FGF2, EDN1, UCP1, IL10, SLC2A12, GATA4, JUN, PPARA, CTNNB1, ZP2, PGRMC2, IFNG, MMP9, PON1, DPP4,
FOXO4, APOA1, SOHLH1, POR, LPL, TBC1D4, EDN2, USP34, BDNF, SYCP2L, LIPE, PABPN1L, STAT3, CCK, UNK, ANOS1, DDX4, SLC2A1, SYCP3, PAPSS1, SCARB1, YBX2, FGF8, SERPINA7, HP,
CCDC169-SOHLH2, GH1, TLR4, RPS6KB1, NEIL2, POLE, NFKB1, GATA6, SULT1E1, BRCA1, ARL14EP, APLN, CDCA4, RPL19, RBP4, TFAM, BMP4, CYP51A1, CD4, CSH1, AHR, CYP11B2, SIRT3, CYCS, IHH,
FMR1, FEM1B, ASMT, SERPINA12, OXTR, PGF, FGF7, MADD, BMPR1A, FGF18, PLGRKT, HMGCR, CSH2, PTH, PTX3, NTSR1, FGF10, FGF9, SMAD5, LIPC, ACE, GAL, AFM, CYP1A1, FGF4,
FGF21, IL17A, GC, SLC5A2, TRHDE, PPIG, FGF22, HSD11B1, FOXO6, FGF6, GHRH, CYP1B1, FGF17, FGF5, NR3C1, ERBB4, FGF16, IL22, FGF20, TH, STON1-GTF2A1L, IL2, CEBPB, STK11, FGF3,
SMAD2, DPPA3, GHR, LHX8, IGFBP2, AKT2, DICER1, KHDRBS3, CGB5, MLH1, IL4, CRHR1, RXFP2
